Set: LINC01582
Species: Homo sapiens
Database: Enrichr library lncHUB lncRNA Co-Expression
Set type: genes whose expression correlates most with the named gene across public RNA-seq samples
Resource: https://amp.pharm.mssm.edu/lnchub/

Genes (100):
- ABCD1 (ATP binding cassette subfamily D member 1)
- ACOT7 (acyl-CoA thioesterase 7)
- AP3D1 (adaptor related protein complex 3 subunit delta 1)
- ARFGAP1 (ARF GTPase activating protein 1)
- ATP10A (ATPase phospholipid transporting 10A (putative))
- BACE2 (beta-secretase 2)
- C10orf90 (chromosome 10 open reading frame 90)
- CABLES1 (Cdk5 and Abl enzyme substrate 1)
- CAPG (capping actin protein, gelsolin like)
- CDK2 (cyclin dependent kinase 2)
- CLCN7 (Cl-/H+ antiporter 7)
- CLPTM1 (CLPTM1 regulator of GABA type A receptor forward trafficking)
- CTSZ (cathepsin Z)
- CYB561A3 (cytochrome b561 family member A3)
- CYTH3 (cytohesin 3)
- EN2 (engrailed homeobox 2)
- EPG5 (ectopic P-granules 5 autophagy tethering factor)
- ESR2 (estrogen receptor 2)
- FNDC10 (fibronectin type III domain containing 10)
- FOXRED2 (FAD dependent oxidoreductase domain containing 2)
- GBA1 (glucosylceramidase beta 1)
- GPI (glucose-6-phosphate isomerase)
- GPR143 (G protein-coupled receptor 143)
- GPR150 (G protein-coupled receptor 150)
- GYPC (glycophorin C (Gerbich blood group))
- IGF2R (insulin like growth factor 2 receptor)
- IGSF8 (immunoglobulin superfamily member 8)
- IHO1 (interactor of HORMAD1 1)
- INCENP (inner centromere protein)
- ITPKB (inositol-trisphosphate 3-kinase B)
- KCNAB2 (potassium voltage-gated channel subfamily A regulatory beta subunit 2)
- KIAA0930 (KIAA0930)
- KRTAP19-1 (keratin associated protein 19-1)
- LRGUK (leucine rich repeats and guanylate kinase domain containing)
- LURAP1 (leucine rich adaptor protein 1)
- MAD1L1 (mitotic arrest deficient 1 like 1)
- MC1R (melanocortin 1 receptor)
- MED15 (mediator complex subunit 15)
- MFSD12 (major facilitator superfamily domain containing 12)
- MICAL1 (microtubule associated monooxygenase, calponin and LIM domain containing 1)
- MRPS2 (mitochondrial ribosomal protein S2)
- MYO9B (myosin IXB)
- NAV2 (neuron navigator 2)
- OCA2 (OCA2 melanosomal transmembrane protein)
- OR2C3 (olfactory receptor family 2 subfamily C member 3)
- OR4A16 (olfactory receptor family 4 subfamily A member 16)
- OR7A5 (olfactory receptor family 7 subfamily A member 5)
- PAEP (progestagen associated endometrial protein)
- PARVB (parvin beta)
- PATL1 (PAT1 homolog 1, processing body mRNA decay factor)
- PGAP6 (post-GPI attachment to proteins 6)
- PHC2 (polyhomeotic homolog 2)
- PIK3CD (phosphatidylinositol-4,5-bisphosphate 3-kinase catalytic subunit delta)
- PKD1L1 (polycystin 1 like 1, transient receptor potential channel interacting)
- PMEL (premelanosome protein)
- PRDM15 (PR/SET domain 15)
- PRDM7 (PR/SET domain 7)
- PSEN2 (presenilin 2)
- RAB32 (RAB32, member RAS oncogene family)
- RAB38 (RAB38, member RAS oncogene family)
- RANBP10 (RAN binding protein 10)
- RENBP (renin binding protein)
- RHEBL1 (RHEB like 1)
- RTN4R (reticulon 4 receptor)
- RUNX3 (RUNX family transcription factor 3)
- SAMM50 (SAMM50 sorting and assembly machinery component)
- SCML4 (Scm polycomb group protein like 4)
- SLC16A8 (solute carrier family 16 member 8)
- SLC38A8 (solute carrier family 38 member 8)
- SLC6A17 (solute carrier family 6 member 17)
- SLC7A5 (solute carrier family 7 member 5)
- SLX4 (SLX4 structure-specific endonuclease subunit)
- SNCA (synuclein alpha)
- SPATS1 (spermatogenesis associated serine rich 1)
- ST3GAL4 (ST3 beta-galactoside alpha-2,3-sialyltransferase 4)
- STK32C (serine/threonine kinase 32C)
- STXBP1 (syntaxin binding protein 1)
- TDRD9 (tudor domain containing 9)
- TM4SF19 (transmembrane 4 L six family member 19)
- TM4SF19-DYNLT2B (TM4SF19-DYNLT2B readthrough (NMD candidate))
- TMEM138 (transmembrane protein 138)
- TP53TG3 (TP53 target 3)
- TP53TG3B (TP53 target 3B)
- TP53TG3C (TP53 target 3C)
- TP53TG3D (TP53 target 3D)
- TP53TG3E (TP53 target 3 family member E)
- TP53TG3F (TP53 target 3 family member F)
- TRIM63 (tripartite motif containing 63)
- TRPV2 (transient receptor potential cation channel subfamily V member 2)
- TTYH3 (tweety family member 3)
- TYR (tyrosinase)
- UBAP1L (ubiquitin associated protein 1 like)
- UCN2 (urocortin 2)
- VAC14 (VAC14 component of PIKFYVE complex)
- VAT1 (vesicle amine transport 1)
- VPS18 (VPS18 core subunit of CORVET and HOPS complexes)
- VPS33B (VPS33B late endosome and lysosome associated)
- WDR81 (WD repeat domain 81)
- WFDC1 (WAP four-disulfide core domain 1)
- WIPI1 (WD repeat domain, phosphoinositide interacting 1)
